ETV7 (ETS variant transcription factor 7)
Homo sapiens, ChEA3 tissue library, ovary

Content: genes co-expressed with the factor in samples of this tissue

Co-expressed genes (300):
OR8A2P, ASS1P4, RPS4XP4, PSMC1P6, GS1-388B5.4, RP11-475I24.7, KRT19P3, RP1-20N18.4, RP11-528A10.1, OR4K3, RP11-497J7.2, RP11-96L14.8, SPMIP9, DNM1P30, PES1P1, IPPKP1, LMAN1L, MTCYBP11, RP11-349A22.2, RABEPKP1, AC079781.8, NEU2, MTCO1P54, ABC7-481722F1.1, OR11Q1P,
ABCD1P4, OPN1MW, OR5L1, RP11-440I14.4, RP11-545A16.3, OR6N1, RP4-614C10.5, ANKRD54P1, KCNK16, AC017104.4, RP11-529H20.3, RP11-74E24.2, RP11-640N20.6, DUX4L34, H2BC16P, RP11-402P6.9, CHRNA3, BNIP3P20, ARL2BPP3, RP5-988G15.1, FKBP4P7, IGSF21, CACNG2, LRIT2, RP11-356O24.1,
EIF4BP8, RP11-1166P10.6, OR1F12P, RCC2P5, AMZ2P1, RP11-12M9.3, NACA2, RBPMS2P1, TUBBP6, AC125238.3, RP11-167N4.5, RP11-298C3.2, ERICH4, IGKV1D-12, RP11-261C10.7, UNGP3, ARHGAP36, PPP1R26P4, ACP7, AC004899.3, PABPC1P13, RP11-434I12.5, RPL19P20, RPGR, RP11-30M20.1,
AC020983.5, LARP1BP2, HSDL1, TPT1P12, TSPY5P, CTD-2550O8.7, TSGA10IP, MAPK14, UBE2QL1, PLN, HSFX2, FAM186B, RP11-345J4.3, SLC25A1P3, RP11-292B8.2, RAB5B, GRIN1, RP11-552J9.14, BRINP1, MRPL9P1, RPL26P19, MICOS10-NBL1, CEACAMP11, ADH5P3, FCER2,
TMEM74B, RP11-820K3.2, CTRB2, MAPK8IP2, RP11-109P14.2, PROKR1, RP11-638L3.4, AC068491.3, PSAT1P4, IL40, RPL7P22, NARS1P2, PCGF6, TRGV9, FAM222A, AC000077.2, FTLP10, TMBIM7P, AC090283.3, GS1-590J6.2, AUH, PKD2, TRIM56, PPP6R1, FAM234A,
EIF4A2P5, CH17-125A10.1, RP11-347C12.3, PRR9, NLK, POLR2J4, TPRN, NANOGP7, RLN1, OR8B3, ZBTB4, KLK2, PPARGC1B, RP4-791K14.2, LPAR5, DNAAF6, LTO1, RP11-76E16.2, FAM24A, C5AR2, ZKSCAN7, PRSS40A, RPL5P1, HSPB9, CD300LG,
ST3GAL1P1, NOTO, ALG1L2, TAAR8, HAND2, CDH26, OR4A21P, PRAMENP, RBM8B, RP11-402L1.12, RP11-128B16.5, AC136289.1, HOXC4, RP11-10D7.5, YBX1P4, DLGAP4, RNF113B, ALOXE3, DDX3P3, BRD7P6, RP11-390K5.1, RP11-542C16.2, UPK2, RPL34P26, RP11-214N16.2,
SLC25A44, SHH, RP3-359N14.1, AC002985.3, FOXA1, ARID5A, RP11-56P9.8, SYBU, PPFIBP2, FMN1, CDCP2, RP3-382I10.3, OR9G9, ZGPAT, RP11-86K22.1, RP11-164C12.1, RP11-54D18.2, COMMD5, AC064836.3, CTB-60B18.23, ZNF677, ZNF485, RP11-644F5.15, RAD54L2, RAB15,
GARIN5A, RP11-434D2.9, TMEM231, REG4, CH17-60O17.7, TRIM26, LYPLA2P2, OR4F16, OR4F29, ST8SIA3, RP11-56P9.10, FRMD3, INKA2, DAGLA, HRH2, EPHA6, ARMC3, PRUNE1P1, RP11-81A22.5, IGKV2OR22-4, CERKL, CRX, CCL15, TNR, A4GALT,
RP11-73M18.11, AGAP13P, MGC2752, WDR31, KRT18P16, CNPY4, RNFT2, TMIE, CCNB3P1, ZC2HC1A, ABC7-42418200C9.1, NMUR1, METRNL, MEF2A, RP11-798K23.3, CTD-2272G21.2, BLACE, AP1B1, FEZ1, C22orf15, LHX5, HEYL, AL353662.1, IGSF1, MTND3P2,
TMEM86A, CALCOCO2, PLA2G12AP1, CTD-2542C24.2, ZSWIM7, TRIM61, SOST, AC068044.1, TRADD, CAPN15, FOXD4L6, SALL4P2, CEACAM19, TMEM191B, R3HCC1, RPL35P9, HEXIM1, RP11-566K19.9, RWDD4P1, PLA2G7, CTA-351J1.1, FBXO48, HOXC6, TIGD3, HMGB3P15,
KRT80, RP11-475I24.9, CA8, PGGT1BP1, RSBN1L, HNRNPA1P62, RP11-561C5.4, ELAVL3, FAM74A4, MOGAT3, SMIM31, C1orf54, DOCK8-AS1, CHCHD4P4, SETDB1, CUL1P1, TCEA1P3, PPIAP13, IQCE, PHLDB3, EGR4, BEND3P3, HSPA8P5, ABC13-47488600E17.1, VPS50
